Disease: Megacystis-Microcolon-Intestinal Hypoperistalsis Syndrome 1
Species: Rattus norvegicus
Database: Rat Genome Database disease ontology annotations
Identifier: DOID:9000719
Synonyms: MEGACYSTIS, MICROCOLON, HYPOPERISTALSIS SYNDROME; MMIHS1
Parent terms: is a megacystis-microcolon-intestinal hypoperistalsis syndrome
Evidence codes: ISO sequence orthology

Genes annotated directly (1):
- Mylk (myosin light chain kinase): ISO from OMIM; ISO from ClinVar PMID:21055718
